muscle cell of abdominal 2 lateral transverse muscle 1
Drosophila melanogaster, Alliance of Genome Resources curated wild-type expression

Any muscle cell (FBbt:00005074) that is part of some abdominal 2 lateral transverse muscle 1 (FBbt:00058537).

Identifier: FBbt:00000721
Synonyms: A2 LT1 cell
Parent terms: is a muscle cell of A1-7 lateral transverse muscle 1; is a abdominal 2 lateral transverse muscle cell; part of abdominal 2 lateral transverse muscle 1

Genes expressed here (2):
- ap (apterous): (embryonic stage, in situ reporter) PMID:1524829
- drl (derailed): (embryonic stage 16, immunohistochemistry) PMID:8787750; (embryonic stage 15, immunohistochemistry) PMID:8787750; 6 more
